Organism: Homo sapiens
Source: Probes & Drugs

Targets (12):
- CA1 (carbonic anhydrase 1): biochemical pActivity 4.41
- CA12 (carbonic anhydrase 12): biochemical pActivity 4.15
- CA13 (carbonic anhydrase 13): biochemical pActivity 4.07
- CA14 (carbonic anhydrase 14): biochemical pActivity 4.97
- CA15: biochemical pActivity 4.95
- CA2 (carbonic anhydrase 2): biochemical pActivity 4.47
- CA3 (carbonic anhydrase 3): biochemical pActivity 6.15
- CA4 (carbonic anhydrase 4): biochemical pActivity 4.97
- CA5A (carbonic anhydrase 5A): biochemical pActivity 4.19
- CA5B (carbonic anhydrase 5B): biochemical pActivity 4.01
- CA6 (carbonic anhydrase 6): biochemical pActivity 4.08
- CA9 (carbonic anhydrase 9): biochemical pActivity 6.03

Compound: PD181122
